# Self-reported basal cell carcinoma 20001 1061

Organism: Homo sapiens
Source: Enrichr library UK Biobank GWAS v1
Set type: genes mapped to variants associated with a trait
Resource: https://www.ukbiobank.ac.uk/tag/gwas/

Genes (22):
ANKRD11 ASIP C11orf58 CASP8 CBFA2T2 CDK14 CENPBD1P FOXP1 GATA3 HLA-DQB1 KRT5 MMP24 PIGU PRDM7 RALY RCC2 RHOU SND1 TGM3 TRPC4AP TUBB3 TYR
